GO term: RNA polymerase II promoter clearance
Species: Canis lupus familiaris
Database: Gene Ontology annotations
Description: A process that mediates the transition from the initiation to the elongation phases of transcription by RNA polymerase II, generally including a conformational change from the initiation conformation to the elongation conformation. Promoter clearance often involves breaking contact with transcription factors involved only in the initiation phase and making contacts with elongation specific factors.
Identifier: GO:0001111
Synonyms: promoter clearance from RNA polymerase II promoter; promoter escape from RNA polymerase II promoter; promoter-paused RNA polymerase II release
Parent terms: is a promoter clearance during DNA-templated transcription; part of transcription by RNA polymerase II
Aspect: biological process
Evidence codes: IEA electronic annotation; ISS sequence or structural similarity

Genes annotated directly (1):
- PPP1CA (protein phosphatase 1 catalytic subunit alpha): involved in, ISS

Genes annotated directly: involved in, IEA (4):
PPP1R10 RPRD1A RPRD1B WDR82
